# PMC9691391-7945884.f3.pdf-164-ENSG00000229809 ZNF688

Organism: Homo sapiens
Source: Enrichr library Rummagene transcription factors
Set type: gene sets mined from supplementary tables of open-access papers
Resource: https://rummagene.com/

Genes (39):
NEURL2, HIGD1A, CTF1, PRSS58, FMN2, ST6GAL2, P2RX3, KIF1C, BCCIP, RPS6KA3, NOSIP, NELL2, UBR4, GLB1, ADPRM, TSPAN10, GSTO2, GRTP1, CREM, TMCC1, PGRMC1, RBBP8, MYPOP, DCK, PAXIP1,
MTF1, ZNF880, CDADC1, CLCN5, ZNF830, ZC3H15, RANBP9, CSTB, TEKT2, TRPV1, SRFBP1, KDM5A, GOLGA1, ING1

Study: PMC9691391
